Set: PIP2(16:1(9Z)/18:0)
Species: Homo sapiens
Database: Harmonizome dataset HMDB Metabolites of Enzymes
Link: http://www.hmdb.ca/metabolites/HMDB10053
Set type: metabolite
Association: protein-metabolite associations by manual literature curation
Measurement: association by literature curation

Genes (80):
ACAP1, ASAP1, ATP10A, ATP10B, ATP10D, ATP11A, ATP11B, ATP11C, ATP8A1, ATP8A2, ATP8B1, ATP8B2, ATP8B3, ATP8B4, ATP9A, CAVIN2, INPP5D, INPPL1, PIGA, PIGB, PIGC, PIGF, PIGG, PIGH, PIGL,
PIGM, PIGN, PIGO, PIGQ, PIGS, PIGT, PIGU, PIGV, PIGW, PIGX, PIGY, PIGZ, PIK3C3, PIK3CA, PIK3CB, PIK3CD, PIK3CG, PIP4P1, PIP4P2, PISD, PITPNA, PITPNB, PITPNC1, PITPNM1, PITPNM2,
PITPNM3, PLA1A, PLCB1, PLCB2, PLCB3, PLCB4, PLCD1, PLCD3, PLCD4, PLCE1, PLCG1, PLCG2, PLCH1, PLCH2, PLCXD1, PLCXD2, PLCXD3, PLCZ1, PLEKHA8, PLSCR1, PLSCR2, PLSCR3, PLSCR4, PLSCR5, PLTP,
PREX1, PTDSS1, PTDSS2, PTEN, TPTE2
